Organism: Gallus gallus
Source: Gene Ontology annotations
Aspect: molecular function
Evidence codes: IEA electronic annotation

Genes annotated directly (1):
- IGF1R: enables, IEA

GO term: insulin-like growth factor receptor activity
Combining with insulin-like growth factor receptor ligand and transmitting the signal across the plasma membrane to initiate a change in cell activity.
Identifier: GO:0005010
Synonyms: IGF receptor activity; IGF-activated receptor activity; insulin-like growth factor-activated receptor activity
Parent terms: is a transmembrane receptor protein tyrosine kinase activity
